# POU3F1 (POU class 3 homeobox 1)

Organism: Homo sapiens
Source: ChEA3 tissue library, prostate
Content: genes co-expressed with the factor in samples of this tissue

Co-expressed genes (300):
SCB-64M4.1, TMEM82, RP1-159A19.3, RP11-216N21.2, NDUFB4P8, RP5-891H21.5, NBPF6, RP11-429P3.2, RP11-54O7.10, SNRPFP2, PSAT1P3, RP11-345P4.11, RP11-223J15.2, KNCN, TLR12P, AADACL4, RP11-163G10.4, RP4-700A9.1, CROCCP1, RPL23AP19, MTND2P29, RPL15P1, RP11-76N22.1, DNAJC19P7, GAPDHP74,
AP001052.1, LRRC37A12P, CRIPTO3, SAMD7, NT5C1A, GUCA2A, RP11-456J20.1, ARL5AP3, CATSPER4, MYBPHL, RP4-609E1.2, CCDC172, RP4-714D9.4, PLA2G12AP1, RPL34P1, CYLC2, EEF1GP7, RP4-603I14.3, RP11-26H16.1, RP11-414C16.1, CT55, RP4-758J24.4, TTC9B, AC004158.1, RP11-386I14.2,
AC243945.1, AL357140.1, HMGB3P10, RPL7P7, GLRA2, USP9YP4, AC138035.3, HTR6, HSPB9, RP11-496D1.2, CCNB1IP1P1, RP11-157D18.2, HSFY1, RP11-422P24.9, RP13-279N23.2, CLEC4C, GAPDHP27, RP11-40H20.5, RPS26P31, RP11-431K24.2, RP11-342M1.7, RP4-533D7.3, RP5-1115A15.2, BRI3P1, TPI1P1,
HSPE1P27, RP11-927P21.9, ANAPC10P1, C8orf74, RP11-404P21.8, RPL23AP85, CARM1LP, PSG5, RP11-475E11.9, RP11-310N16.1, RP13-15M17.1, HSPE1P10, FSHR, ZNF781, RBMX2P3, GTF2IRD2P1, NGF, ESPNP, RP11-430L17.1, RP11-305E17.4, ADGRF5P1, RP5-882O7.1, STARD6, SLC25A6P3, RP1-130L23.1,
RP11-82H13.2, RP11-184I16.3, RP11-91A18.1, CHIAP3, AMY2A, RP5-882O7.4, FAAH, VDAC2P3, TAS1R1, TARM1, CELA3B, UNC45B, RP11-486A14.1, AC093826.1, NBPF4, GJA4, MAGEB10, RAET1E, AL355480.3, GABRD, RASGRF1, RP4-654C18.1, CFL1P3, FTLP10, HMGN2P15,
RP4-657E11.10, CROCCP4, CALR4P, OXCT2P1, OR8S1, NENFP1, UOX, ELAVL4, MSH4, HES4, SPATA32, BTBD6P1, ACAP3, PRSS40A, TIE1, CTD-3105H18.18, CDCP2, PGBP, RP11-496H15.2, RP1-224A6.8, CLCN3P1, GRM1, PKMP1, CELA3A, TSPAN16,
RP11-96L14.7, RPS26P47, RP11-201O14.2, PSORS1C1, TMEM240, RP11-132G19.3, RP11-330C7.3, RP11-446E24.4, HSD3B2, RP11-624J6.2, CTC-543D15.1, AC073476.1, EPS8L3, GEMIN8P4, PGAM1P11, CLEC17A, WFDC12, ZNF859P, MAP1LC3BP1, RP11-487E1.2, CELA2A, SLC2A7, RPL6P2, ARHGEF10L, UBE2V2P3,
AGBL4, AKNAD1, HEYL, RP11-5P18.1, CACNA1F, RP1-134O19.3, RP4-665N4.4, TAFA3, ZBTB48, CELA2B, CHD5, MTND5P12, LRRC37A5P, MTND2P28, RP4-713B5.2, RP11-872D17.8, DLGAP3, SCNN1D, RP5-994D16.12, TNFRSF4, RP3-423B22.5, INTS11, LRRC10, HES5, RPL7P8,
CROCC, C1orf167, LDHC, RP11-426L16.10, MEAF6, OLA1P2, PROK1, PRF1, SCARF1, NDST3, SNTG1, FCN3, CASZ1, RP11-1021N1.1, DYNLT5, TMEM278, UBL4B, MMP23B, RP4-591B8.2, RP4-631H13.6, ZBP1, BSND, CPLX4, DRD4, A3GALT2,
OXCT2, ADGRL4, RP5-961K14.2, CNKSR1, RP11-346M5.1, GSTT4, RPL23AP17, ADAM1B, GRK7, IARS2P1, FAM178B, MIB2, PRDM16, HSD3BP5, RP4-633I8.3, CD300LD, ACTG1P20, APOF, TMEM61, RP5-1056L3.3, CTD-2542C24.2, DMBX1, CD164L2, RP4-580O19.2, RP4-730K3.3,
ISLR2, RP11-368J21.3, SPCS2P4, GPR3, DNAI3, AKR7A3, GLRA1, TEX38, SRSF12, RP11-77K12.7, HNRNPA1P68, MPL, FBXO44, PLEKHN1, AC010287.1, MKNK1, SEC14L5, RP11-376N17.4, AC019109.1, UBE2FP3, BMP8B, RP11-312B8.2, DISP3, AJAP1, GIPC2,
FAM43B, L1TD1, SLC45A1, KANK4, CFAP144, FAAP20, RP11-33O4.2, FANK1, RP4-740C4.5, TTBK1, LYL1, SYT6, ATAD3B, PAX4, CCDC163, GTF2IP11, AZIN2, PRORY, FAM167B, RP5-1065J22.4, TTLL10, RP4-803A2.2, RP5-1155K23.4, ZNF684, AL445183.1
